Organism: Rattus norvegicus
Source: Gene Ontology annotations
Aspect: molecular function
Evidence codes: IEA electronic annotation

Genes annotated directly (3):
- Lss (lanosterol synthase): enables, IEA
- Mmut (methylmalonyl-CoA mutase): enables, IEA
- Spatc1l (spermatogenesis and centriole associated 1-like): enables, IEA

Further genes annotated to more specific terms (25):
Dkc1, Pus3, Aloxe3, Pus7, Trub2, Pgam1, Rpusd3, Rpusd4, Rpusd1, Pus10, Pmm2, Pusl1, Trub1, Bpgm, Alox15, Pgm3, Pgm1, Pgm2, Pgm2l1, Pus7l, Rpusd2, Pmm1, Pus1, Pgam2, Tmem86b

GO term: intramolecular transferase activity
Catalysis of the transfer of a functional group from one position to another within a single molecule.
Identifier: GO:0016866
Synonyms: mutase activity
Parent terms: is a isomerase activity
Child terms with annotated genes: methylmalonyl-CoA mutase activity (1); pseudouridine synthase activity (13); intramolecular phosphotransferase activity (9); intramolecular aminotransferase activity (1); oxidosqualene cyclase activity (2); intramolecular hydroxytransferase activity (2)
